GO term: CRD-mediated mRNA stability complex
Species: Rattus norvegicus
Database: Gene Ontology annotations
Description: A protein complex that binds to, and promotes stabilization of, mRNA molecules containing the coding region instability determinant (CRD). In human, it may consist of IGF2BP1, HNRNPU, SYNCRIP/HNRNPQ, YBX1, and DHX9.
Identifier: GO:0070937
Synonyms: coding-region determinant of instability-mediated mRNA stability complex; coding-region instability determinant -mediated mRNA stability complex
Parent terms: is a intracellular protein-containing complex
Aspect: cellular component
Evidence codes: IBA biological aspect of ancestor; IEA electronic annotation; ISO sequence orthology; ISS sequence or structural similarity

Genes annotated directly (6):
- Ybx1 (Y box binding protein 1): part of, ISO
- Igf2bp1 (insulin-like growth factor 2 mRNA binding protein 1): part of, ISS; IEA; ISO
- Syncrip (synaptotagmin binding, cytoplasmic RNA interacting protein): part of, ISS; IBA; ISO
- Dhx9 (DExH-box helicase 9): part of, IEA; ISO
- Hnrnpu (heterogeneous nuclear ribonucleoprotein U): part of, ISO
- Csde1 (cold shock domain containing E1): part of, IBA; ISO
